Organism: Mus musculus
Source: Rat Genome Database disease ontology annotations
Evidence codes: IAGP association of genotype and phenotype; ISO sequence orthology

Genes annotated directly (10):
- Aplnr (apelin receptor): IAGP from MouseDO
- Atf4 (activating transcription factor 4): ISO PMID:32209028
- Bmpr2 (bone morphogenetic protein receptor type 2): ISO from CTD
- Ddit3 (DNA-damage inducible transcript 3): ISO PMID:32209028
- Eif2ak2 (eukaryotic translation initiation factor 2-alpha kinase 2): ISO PMID:32209028
- Eif2ak3 (eukaryotic translation initiation factor 2 alpha kinase 3): ISO PMID:32209028
- Eif2ak4 (eukaryotic translation initiation factor 2 alpha kinase 4): ISO from CTD PMID:24292273; ISO PMID:32209028 | disease progression, ISO PMID:32209028
- Erg (ETS transcription factor): ISO PMID:32209028
- Hmox1 (heme oxygenase 1): ISO PMID:32209028
- Kcnk3 (potassium channel, subfamily K, member 3): ISO PMID:32209028

Disease: pulmonary venoocclusive disease
A pulmonary hypertension that is characterized by pulmonary venous constriction or occlusion, resulting in pulmonary hypertension.
Identifier: DOID:5453
Synonyms: pulmonary veno-occlusive disease; pulmonary veno-occlusive diseases; pulmonary venoocclusive diseases; PVOD
Parent terms: is a pulmonary hypertension
Child terms with annotated genes: pulmonary venoocclusive disease 1 (2); pulmonary venoocclusive disease 2 (1)
